inviable branched, swollen vegetative cell
Schizosaccharomyces pombe, PomBase single-locus phenotype annotations

A cell morphology phenotype observed in the vegetative growth phase of the life cycle in which a cell is inviable, branched, and has a larger volume than normal. In a swollen cell, both length and diameter may be greater than normal, although the cell is only considered elongated if the length:diameter ratio is also greater than normal.

Identifier: FYPO:0006794
Synonyms: inviable branched, swollen cell during vegetative growth; lethal; branched, swollen vegetative cell
Parent terms: is a branched vegetative cell; is a inviable vegetative cell with abnormal cell morphology; is a inviable swollen vegetative cell with abnormal cell shape
Child terms with annotated genes: inviable branched, swollen, elongated vegetative cell (6)

Genes whose perturbation gives this phenotype (1):
- myo1 (myosin I myo1): myo1::his3+ (disruption, Not assayed or wild type, microscopy) PMID:11076964

Further genes annotated to more specific terms (6):
myo2, rho1, byr4, pof10, sbg1, bgs1
